microRNA set: clathrin-coated endocytic vesicle
Species: Homo sapiens
Database: miEAA, miRPathDB GO Cellular component mature

microRNAs (2):
- hsa-miR-155-5p
- hsa-miR-199a-5p
